Compound: NAFCILLIN SODIUM
Species: Homo sapiens
Database: DSigDB
Evidence: text mining of abstracts

Genes named with it (1):
- KSR1 (kinase suppressor of ras 1): PMID 20630531, 21689819, 22070766, 23336133, 19706322, 23453521
